microRNA: gga-miR-12265-3p
Species: Gallus gallus
Database: miRDB v6.0
Method: targets predicted by MirTarget, scored from 50 to 100; a score above 80 is most likely real

Predicted targets, score 80 to 90 (6):
- RTF1 (RTF1 homolog, Paf1/RNA polymerase II complex component)
- LUC7L3 (LUC7 like 3 pre-mRNA splicing factor)
- DTNBP1 (dystrobrevin binding protein 1)
- NEUROG2 (neurogenin 2)
- KERA (keratocan)
- SIL1 (SIL1 nucleotide exchange factor)

Predicted targets, score 90 to 100 (1):
PDPN

Transcript models since retired from RefSeq, score 80 or more (2):
XM_004944771, XM_015283699
